# SMAD4 (SMAD family member 4)

Organism: Homo sapiens
Source: ChEA3, ARCHS4 co-expression library
Content: the 300 genes whose expression follows the factor's most closely across public RNA-seq samples

Co-expressed genes (300):
DDX17, SP1, PTAR1, NUFIP2, MACF1, PANK3, SMG1, KDM3B, EIF4B, USP9X, DICER1, BIRC6, NSD1, FEM1B, WDFY3, TRIP12, PCNX1, SFPQ, LNPEP, AFF1, ADGRL2, WDR82, UTRN, HNRNPU, RNF169,
USP34, MTND2P7, TNPO1, GTF2I, MIB1, UBR5, AFF4, EP300, IPO5, PSMA7, MED13L, RAD23B, IGHD1-1, IGHD1-14, IGHD1-20, IGHD1-26, IGHD1-7, IGHD1OR15-1A, IGHD1OR15-1B, IGHD2-21, IGHD4-11, IGHD4-17, IGHD4-23, IGHD4-4, IGHD4OR15-4A,
IGHD4OR15-4B, IGHD5-12, IGHD5-18, IGHD5-24, IGHD5-5, IGHD5OR15-5A, IGHD5OR15-5B, IGHD6-13, IGHD6-19, IGHD6-25, IGHD6-6, IGHD7-27, IGHVIII-22-2, TRBD1, TRDD1, TRDD2, TRDD3, NMTRS-TGA3-1, TRIM60P10Y, ELOCP4, ZC3H11A, KRTAP5-14P, DDX6, XPO1, WNK1,
NCOA2, TSPY21P, IGHD3OR15-3A, IGHD3OR15-3B, VPS13D, DYRK1A, ELOCP13, YWHAEP2, ECPAS, UQCR11, TSPY16P, MEX3C, QSER1, PIK3C2A, STRN, MTND3P3, TM9SF3, BLTP1, ELOCP9, IGHD2OR15-2A, IGHD2OR15-2B, TAOK1, PTPN13, ALMS1, WDR26,
CDY8P, UBR4, USP24, ATP6V1F, PDS5A, TRRAP, ELK4, FOXN3, HECTD1, MYDGF, PRELID1, SCAF8, MDN1, GSK3B, CNOT1, CHCHD2, EIF4EBP2, TCF20, HERC1, PRKDC, MTND3P20, SERF2, AFDN, TNKS2, BCL2,
DENND11, UBR3, LPP, MPDZ, TRIM71, LGR4, KIF13A, USO1, IPO7, CDKN1B, NHP2, DNAJC10, NR2C2, TEAD1, DMXL1, LIFR, MRPL41, FGF6, AGFG1, ELOCP10, ELOCP34, NDUFAF3, NAA38, IGKV2D-36, AP2S1,
PPP1CA, CECR2, ABCD1P5, XPO4, SESN3, CFL1, ATP11B, RIF1, SLK, RANBP2, KRTCAP2, HUWE1, BRWD3, PLCG2, KDM7A, AURKAIP1, NDUFA11, LSM7, VPS13C, NOTCH2, COX4I1, GPBP1L1, ZNF24, ATM, CUL3,
GNG5, PSMB1, NFAT5, SMARCC1, RBM12, ERBIN, LRP6, COPE, LRBA, TIMM17B, COX6A1, PSMB3, PTPRG, ARFGEF1, QKI, VPS13A, PFN1, POLR2L, SH3BGRL3, ATG2B, HIPK3, KMT2C, ATP5MG, RNF181, USP9YP24,
COPS6, DOCK1, ZBTB44, BRK1P2, CBX3P9, SOS2, CRIPTOP1, LIN28A, PRKACG, TBCB, ZBTB37, RBM12B, TJP1, IGHVII-67-1, MED13, ZBTB10, RNASEK, RYK, ARHGEF12, UQCRQ, TMEM147, ROMO1, NUDC, CEP192, WDR83OS,
PHPT1, NAP1L1, AHNAK, NEO1, OSBPL8, NDUFB8, SMG1P1, PPP4R2, SEC61B, BMPR2, G3BP1, SCAMP3, RCOR2, TNKS, LMAN2, SYNE2, KDM1A, ARID1B, MSI2, SACS, ACVR2B, POLR2J, PLCG1, ADRM1, AMOTL1,
COMT, ZNF664, SNRPC, NUP153, CHD4, SH3D19, BPNT2, CCDC124, SNRPD2, COX6B1, RC3H2, AMER1, NAA10, EIF6, CHD8, COX5B, MRPL21, TOMM5, DAD1, IL6ST, ZNF532, TMEM160, SF3B1, ARL5B, CLIC1,
ZNF704, TXN2, PARK7, FUBP1, SETD5, PDE7A, BRK1, CYP2U1, PIK3CA, SRSF1, NDUFB10, MEA1, NF1, ZDHHC20, UBN2, NDUFA13, ELOCP17, NOP10, FAT4, NCKAP1, ATP5MC1, FRAS1, MIF, LAMTOR2, ECH1
